# PMC6765066 F7

Organism: Homo sapiens
Source: Enrichr library PFOCR Pathways 2023
Set type: genes read from a pathway figure of a published paper
Resource: https://pfocr.wikipathways.org/

Genes (10):
- TGFB1 (transforming growth factor beta 1)
- TLR4 (toll like receptor 4)
- STAT3 (signal transducer and activator of transcription 3)
- TLR2 (toll like receptor 2)
- MAL (mal, T cell differentiation protein (MAL blood group))
- SMAD2 (SMAD family member 2)
- HMGB1 (high mobility group box 1)
- CXCL8 (C-X-C motif chemokine ligand 8)
- SMAD3 (SMAD family member 3)
- FGF2 (fibroblast growth factor 2)

Study: PMC6765066
